Organism: Homo sapiens
Source: Enrichr library Rummagene transcription factors
Set type: gene sets mined from supplementary tables of open-access papers
Resource: https://rummagene.com/

Genes (29):
AHNAK AK3 BTBD3 CCL2 CD44 CDK4 CEP131 FERMT2 GALE HAS2 IL7 LAMP3 LDHC LSM7 PAX3 PDE4DIP PLA2G7 PLK1 PPP2R5B PRDX6 PRKACA RAD21 RNF19B SIRPA TMEM97
TOMM22 TPD52 UQCRC1 USP15

Set: PMC8724844-bt-30-1-98-supple2.xlsx-Hallmark pathways-TGIF1 TGIF1
Study: PMC8724844
